Gene set: ARPC3
Species: Homo sapiens
Database: Harmonizome dataset Pathway Commons Protein-Protein Interactions
Description: actin related protein 2/3 complex, subunit 3, 21kDa. This gene encodes one of seven subunits of the human Arp2/3 protein complex. The Arp2/3 protein complex has been conserved through evolution and is implicated in the control of actin polymerization in cells. Alternatively spliced transcript variants have been found for this gene. [provided by RefSeq, Dec 2013] (NCBI Entrez Gene Database, 10094)
Link: http://www.ncbi.nlm.nih.gov/gene/10094
Set type: interacting protein
Association: protein-protein associations from low-throughput or high-throughput protein-protein interaction data
Measurement: association by data aggregation

Genes (953):
AARS1, ABCE1, ABCF1, ABI1, ABI2, ABLIM1, ABLIM3, ACACA, ACAT1, ACLY, ACO2, ACOT13, ACP1, ACTA1, ACTA2, ACTB, ACTBL2, ACTC1, ACTG1, ACTG2, ACTN1, ACTN4, ACTR1A, ACTR2, ACTR3,
ACTR3B, ADAMTSL4, ADD1, AFDN, AGFG1, AHNAK, AIMP2, AKR1C1, AKR7A2, ALDH18A1, ALDH1B1, ALDOA, ALYREF, ANKRD17, ANP32B, ANXA1, ANXA11, ANXA2, ANXA4, ANXA6, ANXA7, AP1B1, AP2A1, AP2A2, AP2B1,
AP2M1, AP2S1, AP3S1, APOBEC3C, APOL2, ARAP1, ARCN1, ARF1, ARF4, ARF5, ARF6, ARHGEF1, ARL2, ARPC1A, ARPC1B, ARPC2, ARPC4, ARPC5, ARPC5L, ASNS, ATAD3A, ATP5F1A, ATP5F1B, ATP5F1C, ATP5ME,
ATP5PO, ATP6V1B2, ATXN2L, BAG2, BAG6, BCLAF1, BLVRB, BMP2K, BOLA2, BRK1, BROX, BUB3, BYSL, BZW1, BZW2, C1QBP, CACYBP, CAD, CALR, CALU, CAMK2D, CAND1, CAP1, CAPN1, CAPNS1,
CAPRIN1, CAPZA1, CAPZB, CBL, CBLB, CBR1, CBX3, CCAR1, CCM2L, CCT2, CCT3, CCT4, CCT5, CCT6A, CCT7, CCT8, CD2AP, CD59, CD9, CDC42, CDC42BPB, CDK1, CDKN2B, CELF2, CETP,
CFL1, CFL2, CHCHD3, CHD4, CHMP2A, CHMP4B, CIRBP, CKAP5, CLIC1, CLIC2, CLIC5, CLINT1, CLNS1A, CLTA, CLTB, CLTC, CNBP, CNN2, CNOT1, COMT, COPA, COPB1, COPE, COPG2, COPZ1,
CORO1B, CORO1C, CPNE1, CPSF6, CPSF7, CRKL, CSE1L, CSNK1A1, CSNK1A1L, CSNK2A1, CSNK2B, CST4, CTTN, CYCS, CYFIP2, DAB2, DAPK3, DARS1, DAZAP1, DBN1, DDOST, DDX1, DDX17, DDX18, DDX21,
DDX39B, DDX3X, DDX42, DDX47, DDX5, DDX6, DECR1, DHX15, DHX16, DHX30, DHX9, DIAPH1, DIMT1, DLD, DLST, DNAJA2, DNAJB1, DNAJC7, DNM2, DNMT1, DOCK1, DOCK5, DRG1, DST, DUT,
DYNC1H1, DYNLL1, EBNA1BP2, ECPAS, EEF1A1, EEF1B2, EEF1D, EEF1E1, EEF1G, EEF2, EFTUD2, EGFR, EIF2S1, EIF2S3, EIF3A, EIF3B, EIF3C, EIF3D, EIF3E, EIF3F, EIF3I, EIF3K, EIF3L, EIF4A1, EIF4A3,
EIF4E, EIF4G1, EIF4G2, EIF4H, EIF5, EIF5B, EIF6, ELAVL1, EMD, EMG1, ENO1, EPB41, EPB41L2, EPN1, EPPK1, EPRS1, EPS15, EPS15L1, ERLIN1, ERLIN2, ESYT1, ESYT2, ETF1, EZR, FARSB,
FASN, FAU, FBL, FDFT1, FEN1, FERMT3, FKBP4, FLII, FLNA, FLNB, FLNC, FLOT1, FLOT2, FN1, FSCN1, FUBP1, FUBP3, FUS, G3BP1, G6PD, GAB1, GALE, GANAB, GAPDH, GAR1,
GART, GBE1, GCN1, GDI2, GET3, GLRX3, GLUD1, GMFB, GMPS, GNAI3, GNB1, GOLGA7, GP1BB, GRB2, GRWD1, GSN, GSTK1, GSTM1, GSTM3, GSTO1, GSTP1, GTF2B, GTPBP4, H1-10, H1-4,
H1-5, H2AC1, H2AC19, H2AZ2, H2BC11, H2BC12L, H2BC13, H2BC9, H3-4, H3C2, H4C6, HADHA, HADHB, HBA2, HBE1, HBG1, HBG2, HDAC1, HIP1, HIP1R, HK2, HLA-A, HMGA1, HMGB1, HMGB2,
HNRNPA0, HNRNPA1, HNRNPA2B1, HNRNPA3, HNRNPAB, HNRNPC, HNRNPD, HNRNPDL, HNRNPF, HNRNPH1, HNRNPH2, HNRNPH3, HNRNPK, HNRNPL, HNRNPM, HNRNPR, HNRNPU, HP1BP3, HSD17B10, HSP90AA1, HSP90AB1, HSPA1B, HSPA1L, HSPA5, HSPA8,
HSPA9, HSPB1, HSPD1, HSPE1, HSPG2, HTRA1, IARS1, IDI1, IGF2BP1, IGF2BP2, IGF2BP3, IGF2R, IGHG1, ILF2, ILF3, ILK, IMMT, IMPDH2, INPP5D, INPP5J, INPP5K, INPPL1, IPO4, IPO5, IPO7,
IQGAP1, IQGAP2, IST1, ITGA4, ITGA5, ITGAV, ITGB1, ITPR3, ITSN2, KANK2, KARS1, KHSRP, KIDINS220, KIF2C, KIF5A, KIF5B, KPNA2, KPNB1, KRT1, KRT10, KRT16, KRT17, KRT18, KRT19, KRT2,
KRT31, KRT5, KRT6A, KRT7, KRT8, KRT9, LARP1, LARS1, LASP1, LCP1, LDHA, LDHB, LGALS1, LGALS4, LIMA1, LIMS1, LMNA, LMNB1, LMO7, LONP1, LPP, LRBA, LRPPRC, LRRC59, LRRFIP2,
LSM12, LSM3, LTA4H, LUC7L2, LUZP1, LYPLA2, MACF1, MACROH2A1, MAP4, MAPK1, MAPK6, MAPRE1, MARCKS, MARS1, MATR3, MBNL1, MCM2, MCM3, MCM4, MCM5, MCM6, MCM7, MDH2, MDN1, MEMO1,
MPP1, MPRIP, MRPL13, MRPL19, MRPL43, MRPS23, MRPS28, MRPS34, MRPS6, MRTO4, MSI2, MSN, MTHFD1, MTREX, MX1, MYH10, MYH14, MYH9, MYL12A, MYL12B, MYL4, MYL6, MYL6B, MYO18A, MYO1A,
MYO1B, MYO1C, MYO1D, MYO3B, MYO6, NAA15, NACA, NAP1L4, NAPA, NAPG, NARS1, NAT10, NCBP1, NCK1, NCK2, NCKAP1, NDUFA2, NDUFA5, NDUFA9, NDUFS1, NDUFS3, NDUFV2, NECAP2, NEXN, NHP2,
NONO, NOP56, NOP58, NPM1, NQO1, NSUN2, NTPCR, NUCLEOLIN, NUDC, NUDT21, NUP155, NUP188, NUP205, NUP210, NUP214, NUP93, OLA1, OTUD5, PA2G4, PABPC1, PABPC4, PAFAH1B2, PAFAH1B3, PAICS, PARP1,
PAWR, PCBP1, PCBP2, PCM1, PCMT1, PCNA, PDAP1, PDCD10, PDCD5, PDCD6, PDCD6IP, PDGFB, PDGFRB, PDHA1, PDHB, PDIA6, PDLIM5, PDLIM7, PELP1, PES1, PFKL, PFKM, PFKP, PFN1, PFN2,
PFN3, PGAM5, PGK1, PHACTR4, PHB1, PHB2, PHF5A, PHGDH, PI4KA, PICALM, PIK3C2A, PIK3C2B, PIK3C2G, PIK3CA, PIK3CB, PIK3CD, PIK3CG, PIK3R1, PIK3R2, PIK3R3, PIK3R5, PIK3R6, PIN1, PIP, PIP4K2A,
PIP4K2B, PIP5K1A, PIP5K1B, PIP5K1C, PITPNB, PKM, PLA2G4A, PLEC, PLS3, PNP, POLR1C, POLR2C, PPA1, PPIA, PPID, PPIH, PPIL1, PPP1CA, PPP1CB, PPP1CC, PPP1R12A, PPP1R9B, PPP2CA, PPP2R1A, PPP3CA,
PPP6R3, PRDX1, PRDX2, PRDX3, PRDX6, PRKACA, PRKAR1A, PRKCB, PRKDC, PRMT1, PRMT5, PRPF19, PRPF3, PRPF4, PRPF8, PRPS2, PRRC2C, PSMA1, PSMA2, PSMA3, PSMA5, PSMA6, PSMB1, PSMB2, PSMB3,
PSMB5, PSMB6, PSMC6, PSMD11, PSMD12, PSMD13, PSMD2, PSMD3, PSMD9, PSME3, PSMG1, PSMG2, PTBP1, PTGES3, PTPN11, PTPN23, PUF60, PUM1, PYCR1, PYCR2, QARS, QKI, RAB10, RAB11A, RAB11B,
RAB1A, RAB35, RAB5A, RAB5B, RAB5C, RAB7A, RAB8A, RAC1, RAC2, RACGAP1, RACK1, RAE1, RAI14, RALY, RAN, RANBP1, RAP1B, RAP2B, RARS1, RAVER1, RBBP4, RBBP7, RBM12, RBM14, RBM3,
RBM4, RBMX, RCC1, RCC2, RFC4, RHOC, RHOU, RNH1, RPA1, RPA2, RPL10, RPL10A, RPL11, RPL12, RPL13, RPL13A, RPL14, RPL15, RPL17, RPL18, RPL18A, RPL19, RPL21, RPL22, RPL23,
RPL23A, RPL24, RPL26, RPL27, RPL27A, RPL28, RPL29, RPL3, RPL30, RPL31, RPL32, RPL35, RPL35A, RPL36, RPL38, RPL4, RPL5, RPL6, RPL7, RPL7A, RPL8, RPLP0, RPLP2, RPN1, RPS10,
RPS11, RPS13, RPS14, RPS15, RPS15A, RPS16, RPS18, RPS19, RPS2, RPS20, RPS21, RPS23, RPS24, RPS25, RPS26, RPS27, RPS28, RPS3, RPS3A, RPS4X, RPS5, RPS6, RPS7, RPS8, RPS9,
RPSA, RSL1D1, RSU1, RTCB, RTRAF, RUVBL1, RUVBL2, S100A6, S100A9, SAFB2, SAR1A, SAR1B, SARS1, SART3, SCAP, SCIN, SCRIB, SDCBP, SDHA, SDHB, SEC22B, SEC23B, SEC24C, SEC31A, SEC61B,
SEPTIN11, SEPTIN2, SEPTIN7, SEPTIN9, SERPINH1, SET, SF1, SF3A3, SF3B1, SFPQ, SHC1, SHMT2, SIPA1, SLC25A1, SLC25A3, SLC25A4, SLC25A5, SLC2A1, SLC3A2, SLIRP, SLK, SMAP2, SMARCA4, SMARCA5, SMCHD1,
SMU1, SNAP23, SNAP29, SND1, SNRNP200, SNRNP70, SNRPA, SNRPA1, SNRPB, SNRPD1, SNRPD2, SNRPD3, SNRPE, SNRPF, SNU13, SNX2, SNX3, SORBS1, SOS1, SPECC1, SPECC1L, SPTAN1, SPTBN1, SRI, SRM,
SRP14, SRP68, SRP72, SRP9, SRSF1, SRSF10, SRSF3, SRSF6, SRSF9, SSB, SSBP1, SSRP1, ST13, STAT5B, STIP1, STMN1, STOM, STON2, STRAP, STX4, STX7, STXBP3, SUB1, SUPT5H, SVIL,
SYK, SYNCRIP, SYNPO, TAGLN2, TALDO1, TAOK2, TARDBP, TARS1, TBC1D15, TCERG1, TCP1, TFAM, TFRC, TGM2, THNSL2, THOC2, THRAP3, TIA1, TIAL1, TK1, TKT, TLN1, TMOD3, TMPO, TNPO1,
TOMM34, TOP1, TOP2A, TPM1, TPM2, TPM3, TPR, TRAP1, TRAPPC3, TRIM28, TRMT10A, TTC9C, TTLL12, TUBA1B, TUBA4A, TUBB, TUBB3, TUBB4B, TUBB6, TUFM, TYMS, U2AF1, U2AF2, UACA, UBAP2L,
UBB, UBC, UBE2L3, UBE2M, UBE2N, UBE2NL, UBL5, UBR4, UCK2, UGDH, UPF1, USP15, USP39, UTP18, VAPA, VARS1, VASP, VAV2, VAV3, VCAM1, VCL, VCP, VDAC1, VDAC2, VIM,
VPS26A, VPS28, VPS35, VPS4B, VSNL1, VTA1, WAS, WASF1, WASF2, WASL, WDR1, WDR36, XPO1, XPO5, XRCC5, XRCC6, YARS1, YBX1, YES1, YTHDF2, YWHAB, YWHAE, YWHAG, YWHAH, YWHAQ,
YWHAZ, ZW10, ZYX
